Organism: Homo sapiens
Source: Comparative Toxicogenomics Database

Marker or mechanism genes (21):
- ABCA1 (ATP binding cassette subfamily A member 1): PMID 22022523
- APOB (apolipoprotein B): PMID 1600334
- APOE (apolipoprotein E): PMID 11397713, 21043830, 22022523, 22228805
- COL3A1 (collagen type III alpha 1 chain): PMID 21852083
- CTF1 (cardiotrophin 1): PMID 21803294
- EDN1 (endothelin 1): PMID 15486036
- GPR17 (G protein-coupled receptor 17): PMID 34144038
- HMGCR (3-hydroxy-3-methylglutaryl-CoA reductase): PMID 8593127
- ICAM1 (intercellular adhesion molecule 1): PMID 14602771
- LDLR (low density lipoprotein receptor): PMID 18450471, 20530721, 22884763, 26875785
- LEP (leptin): PMID 25086370
- LPA (lipoprotein(a)): PMID 12697372
- LPL (lipoprotein lipase): PMID 21852083
- MYLK (myosin light chain kinase): PMID 21052790
- NCF1 (neutrophil cytosolic factor 1): PMID 14871415
- NOX1 (NADPH oxidase 1): PMID 20832062
- NR4A3 (nuclear receptor subfamily 4 group A member 3): PMID 16005304
- PCSK9 (proprotein convertase subtilisin/kexin type 9): PMID 12730697
- PON1 (paraoxonase 1): PMID 16229851
- SELE (selectin E): PMID 14602771
- VCAM1 (vascular cell adhesion molecule 1): PMID 14602771

Therapeutic target genes (2):
- CES1 (carboxylesterase 1): PMID 12773168
- CYP7A1 (cytochrome P450 family 7 subfamily A member 1): PMID 8245718

Disease: Hypercholesterolemia
Identifier: MESH:D006937
